PMC5659737 F1
Homo sapiens, Enrichr library PFOCR Pathways 2023

Study: PMC5659737
Set type: genes read from a pathway figure of a published paper
Resource: https://pfocr.wikipathways.org/

Genes (12):
SHH, PTCH1, CAT, APC, LEF1, CYP11B1, TGFB1, DAB2, TRF, CYP11B2, TF, SMO
